Proteins Involved in Myasthenia Gravis
Homo sapiens, Enrichr library Elsevier Pathway Collection

Set type: genes taking part in a curated pathway
Resource: http://www.transgene.ru/disease-pathways/

Genes (13):
IL2, IFNG, CD4, CHRNA1, IL6, CD59, LGALS1, IL10, TBX21, IL4, TGFB1, CD40LG, CD55
